# Pyridine nucleotide biosynthesis

Organism: Homo sapiens
Source: Human Protein Atlas

Genes (11):
- NAPRT (nicotinate phosphoribosyltransferase)
- KYNU (kynureninase)
- KMO (kynurenine 3-monooxygenase)
- NMNAT1 (nicotinamide nucleotide adenylyltransferase 1)
- NMNAT3 (nicotinamide nucleotide adenylyltransferase 3)
- NAMPT (nicotinamide phosphoribosyltransferase)
- HAAO (3-hydroxyanthranilate 3,4-dioxygenase)
- NMNAT2 (nicotinamide nucleotide adenylyltransferase 2)
- NMRK2 (nicotinamide riboside kinase 2)
- QPRT (quinolinate phosphoribosyltransferase)
- NMRK1 (nicotinamide riboside kinase 1)
